Compound: ZARDAVERINE
Species: Homo sapiens
Database: Probes & Drugs

Targets (21):
- LMNA (lamin A/C): biochemical pActivity 6.1
- PDE5A (phosphodiesterase 5A): biochemical pActivity 4.09
- PDE4B (phosphodiesterase 4B): biochemical pActivity 6.45
- PDE3B (phosphodiesterase 3B): biochemical pActivity 6.24
- CYP1A2 (cytochrome P450 family 1 subfamily A member 2): biochemical pActivity 5.45
- PDE4D (phosphodiesterase 4D): biochemical pActivity 6.26; cellular pActivity 6.6
- CHRM1 (cholinergic receptor muscarinic 1): biochemical pActivity 4.05
- PDE10A (phosphodiesterase 10A): biochemical pActivity 4.85
- PDE4A (phosphodiesterase 4A): biochemical pActivity 6.45
- TP53 (tumor protein p53): biochemical pActivity 5.0
- CYP2C9 (cytochrome P450 family 2 subfamily C member 9): biochemical pActivity 6.0
- LEF: biochemical pActivity 4.9
- MAPK1 (mitogen-activated protein kinase 1): biochemical pActivity 5.75
- HPGD (15-hydroxyprostaglandin dehydrogenase): biochemical pActivity 4.65
- TSHR (thyroid stimulating hormone receptor): biochemical pActivity 4.7
- SMN1 (survival of motor neuron 1, telomeric): biochemical pActivity 4.75
- PDE4C (phosphodiesterase 4C): biochemical pActivity 6.45
- PDE3A (phosphodiesterase 3A): biochemical pActivity 6.24
- PMP22 (peripheral myelin protein 22): biochemical pActivity 4.12
- BLM (BLM RecQ like helicase): biochemical pActivity 8.15
- CYP2C19 (cytochrome P450 family 2 subfamily C member 19): biochemical pActivity 4.8
